# spermine oxidase activity

Organism: Xenopus laevis
Source: Gene Ontology annotations
Aspect: molecular function
Evidence codes: IEA electronic annotation

Catalysis of the reaction: H2O + O2 + spermine = 3-aminopropanal + H2O2 + spermidine. Weak activity with N(1)-acetylspermine. The Arabidopsis thaliana enzyme converts norspermine to norspermidine.

Genes annotated directly (1):
- smox.S (spermine oxidase S homeolog): enables, IEA

Identifier: GO:0052901
Parent terms: is a polyamine oxidase activity
